# chr14 61631880 61632110

Organism: Mus musculus
Source: miEAA, miRBase Cluster precursor

microRNAs (2):
- mmu-mir-15a
- mmu-mir-16-1
